# cadherin binding involved in cell-cell adhesion

Organism: Canis lupus familiaris
Source: Gene Ontology annotations
Aspect: molecular function
Evidence codes: IEA electronic annotation

Any cadherin binding that occurs as part of the process of cell-cell adhesion.

Genes annotated directly (1):
- EPCAM (epithelial cell adhesion molecule): enables, IEA

Identifier: GO:0098641
Parent terms: is a cadherin binding; is a cell-cell adhesion mediator activity
